regulation of spindle assembly
Rattus norvegicus, Gene Ontology annotations

Any process that modulates the rate, frequency or extent of spindle assembly. Spindle assembly is the aggregation, arrangement and bonding together of a set of components to form the spindle, the array of microtubules and associated molecules that serves to move duplicated chromosomes apart.

Identifier: GO:0090169
Synonyms: regulation of spindle formation
Parent terms: is a regulation of spindle organization; is a regulation of organelle assembly
Regulates: regulates spindle assembly
Child terms with annotated genes: regulation of mitotic spindle assembly (23); positive regulation of spindle assembly (5)
Aspect: biological process
Evidence codes: IBA biological aspect of ancestor; IEA electronic annotation; ISO sequence orthology; ISS sequence or structural similarity

Genes annotated directly (2):
- Senp6 (SUMO specific peptidase 6): involved in, IBA; IEA; ISO
- Rnf4 (ring finger protein 4): involved in, ISS; ISO

Further genes annotated to more specific terms (28):
Chmp4c, Hspa1a, Ripor2, Chmp6, Spag5, Plk1, Hnrnpu, Chmp2b, Chmp2a, Ube2m, Chmp1b, Chmp4b, Chmp1a, Gpsm2, Dync1h1, Numa1, Nat9, Cep97, Hspa1b, Tpr, Chmp7, Vps4b, Eml3, Chmp5, Mapk15,
Chmp3, Drg1, Ccsap
